sterigmatocystin biosynthetic process
Aspergillus nidulans FGSC A4, Gene Ontology annotations

The chemical reactions and pathways resulting in the formation of sterigmatocystin, a carcinogenic mycotoxin produced in high yields by strains of the common molds.

Identifier: GO:0045461
Synonyms: sterigmatocystin anabolism; sterigmatocystin biosynthesis; sterigmatocystin formation; sterigmatocystin synthesis
Parent terms: is a toxin biosynthetic process; is a sterigmatocystin metabolic process
Aspect: biological process
Evidence codes: IEA electronic annotation; IEP expression pattern; IGI genetic interaction; IMP mutant phenotype

Genes annotated directly (41):
- mdpG: acts upstream of or within, IMP PMID:21658102
- stcL: involved in, IEA | acts upstream of or within, IMP PMID:8999832
- ANIA_03522 (flavohemoglobin fhbB): acts upstream of or within, IGI with AspGD:ASPL0000067260 PMID:21642398
- rcoA (protein rcoA): acts upstream of or within, IMP PMID:11260466
- sumO (SUMO family protein SMT3): acts upstream of or within, IMP PMID:18978088
- mpkB (mitogen-activated serine/threonine-protein kinase mpkB): acts upstream of or within, IMP PMID:18378656
- mcsA (citrate (Si)-synthase mcsA): acts upstream of or within, IMP PMID:15514053
- stcI: involved in, IEP PMID:8643646; IEA
- stcS: involved in, IEA | acts upstream of or within, IMP PMID:7486998
- stcU: involved in, IEA | acts upstream of or within, IMP PMID:8017929
- stcJ: involved in, IMP PMID:8962148; IEA
- stcQ: involved in, IEP PMID:8643646; IEA
- ppoA: acts upstream of or within, IMP PMID:16420358
- stcA: involved in, IEA | acts upstream of or within, IMP PMID:21658102; IMP PMID:7642507; IMP PMID:8962148
- gpgA (protein gpgA): acts upstream of or within, IMP PMID:16467480
- brlA (C2H2 type transcription factor BrlA): acts upstream of or within, IMP PMID:9339347
- stcN: involved in, IEP PMID:8643646; IEA
- aflR: involved in, IEA | acts upstream of or within, IGI with AspGD:ASPL0000075795 PMID:22283524; IMP PMID:8662194
- fhpA (flavohemoprotein): acts upstream of or within, IMP PMID:21642398
- velB (protein velB): acts upstream of or within, IMP PMID:18556559
- ANIA_05324 (protein dlpA): acts upstream of or within, IMP PMID:22634043
- fadA: acts upstream of or within, IMP PMID:9305634
- orsA: acts upstream of or within, IMP PMID:21658102
- flbA (developmental regulator FlbA): acts upstream of or within, IMP PMID:9305634
- sfaD (G protein subunit beta): acts upstream of or within, IMP PMID:16467480
- stcV: involved in, IEA | acts upstream of or within, IEP PMID:8643646
- ANIA_00082 (protein phnA): acts upstream of or within, IMP PMID:16467480
- ace1 (protein sltA): acts upstream of or within, IMP PMID:23840895
- stcB: involved in, IMP PMID:10618248; IEA
- fluG (extracellular developmental signal biosynthesis protein FluG): acts upstream of or within, IMP PMID:9305634
- tdiE: acts upstream of or within, IMP PMID:17291795
- stcK: involved in, IEA | acts upstream of or within, IMP PMID:8962148
- stcW: involved in, IEA | acts upstream of or within, IEP PMID:8643646; IMP PMID:10618248; IMP PMID:11320421
- napA: acts upstream of or within, IMP PMID:23154967
- lreA (GATA transcription factor LreA): acts upstream of or within, IMP PMID:20816830
- rsmA (protein rsmA): acts upstream of or within, IGI with AspGD:ASPL0000059499 PMID:20935144; IMP PMID:22283524; IMP PMID:23154967
- stcC: involved in, IEP PMID:8643646; IEA
- tdiB: acts upstream of or within, IMP PMID:16426969
- ANIA_01202 (protein ndxA): acts upstream of or within, IMP PMID:22801369
- swtcG: involved in, IEP PMID:8643646; IEA
- stcF: involved in, IEA | acts upstream of or within, IMP PMID:10618248

Genes annotated directly: involved in, IEA (5):
- ANIA_10811 (cytochrome P450)
- P9WEP8
- stcE
- stcO
- stcT
